preaxial polydactyly type IV
Mus musculus, Rat Genome Database disease ontology annotations

A polydactyly that has material basis in heterozygous mutation in the GLI3 gene on chromosome 7p14.

Identifier: DOID:0060985
Synonyms: CP1; crossed polydactyly type 1; crossed polydactyly type I; POLYSYNDACTYLY 4; PPD4; preaxial polydactyly 4
Parent terms: is a autosomal dominant disease; is a Preaxial Polydactyly
Evidence codes: IGI genetic interaction; ISO sequence orthology

Genes annotated directly (2):
- Gli3 (GLI-Kruppel family member GLI3): ISO from CTD; ISO from OMIM; ISO PMID:15811011; 2 more
- Zic3 (zinc finger protein of the cerebellum 3): IGI PMID:22234993
